PD170029
Homo sapiens, Probes & Drugs

Targets (4):
- ITK (IL2 inducible T cell kinase): covalent; biochemical pActivity 8.64; cellular pActivity 8.64
- JAK3 (Janus kinase 3): cellular pActivity 7.29
- EGFR (epidermal growth factor receptor): cellular pActivity 6.04
- BTK (Bruton tyrosine kinase): cellular pActivity 5.83
